Gene list: Cellular Response To Heat Stress R-HSA-3371556
Species: Homo sapiens
Database: Enrichr library Reactome 2022
Set type: genes taking part in a curated pathway
Resource: https://reactome.org/download-data

Genes (99):
AAAS AKT1S1 ATM BAG1 BAG2 BAG3 BAG4 BAG5 CAMK2A CAMK2B CAMK2D CAMK2G CCAR2 COL4A6 CREBBP CRYAB CRYBA4 DEDD2 DNAJB1 DNAJB6 DNAJC2 DNAJC7 EEF1A1 EP300 FKBP4
GML GSK3B HDAC6 HIKESHI HSBP1 HSF1 HSP90AA1 HSP90AB1 HSPA12A HSPA12B HSPA13 HSPA14 HSPA1A HSPA1B HSPA1L HSPA2 HSPA4 HSPA4L HSPA5 HSPA6 HSPA8 HSPA9 HSPB8 HSPH1 MAPK1
MAPK3 MAPKAPK2 MLST8 MRPL18 MTOR NDC1 NUP107 NUP133 NUP153 NUP155 NUP160 NUP188 NUP205 NUP210 NUP214 NUP35 NUP37 NUP42 NUP43 NUP50 NUP54 NUP58 NUP62 NUP85 NUP88
NUP93 NUP98 POLR1A POLR1B POM121 POM121C PTGES3 RANBP2 RLN1 RNASE7 RPA3 RPS19BP1 RPTOR SEC13 SEH1L SERPINA2 SERPINH1 SIRT1 ST13 TNFRSF21 TPR UBB VCP YWHAE
